Organism: Sus scrofa
Source: Gene Ontology annotations
Aspect: cellular component
Evidence codes: IBA biological aspect of ancestor; IEA electronic annotation

Genes annotated directly (1):
- ZCRB1 (zinc finger CCHC-type and RNA binding motif containing 1): part of, IEA; IBA

Genes annotated directly: part of, IEA (14):
- ZRSR2 (zinc finger CCCH-type, RNA binding motif and serine/arginine rich 2)
- DHX15 (DEAH-box helicase 15)
- SNRPE (small nuclear ribonucleoprotein polypeptide E)
- SNRPD1 (small nuclear ribonucleoprotein D1 polypeptide)
- SF3B5 (splicing factor 3b subunit 5)
- SF3B3 (splicing factor 3b subunit 3)
- SF3B6 (splicing factor 3b subunit 6)
- LOC100624586 (small nuclear ribonucleoprotein-associated protein B)
- SF3B4 (splicing factor 3b subunit 4)
- SNRPF (small nuclear ribonucleoprotein polypeptide F)
- YBX1 (Y-box binding protein 1)
- SCNM1 (sodium channel modifier 1)
- SNRPD2 (small nuclear ribonucleoprotein D2 polypeptide)
- PHF5A (PHD finger protein 5A)

Genes annotated directly: part of, IBA (4):
LSM7, RBM41, SF3B1, SNRNP25

Genes annotated directly: part of, IBA; IEA (7):
PDCD7, RNPC3, SF3B2, SNRNP35, SNRNP48, SNRPG, ZMAT5

Further genes annotated to more specific terms (27):
BUD13, CENATAC, CRNKL1, CWC15, CWC22, CWC27, DDX23, DHX16, EFTUD2, GPKOW, LOC100738508, PPIL2, PRP4K, PRPF3, PRPF31, PRPF4, PRPF6, PRPF8, RBM48, RBMX2, SART1, SNIP1, SNRNP40, SNW1, SRRM1,
SRRM2, USP39

GO term: U12-type spliceosomal complex
Any spliceosomal complex that forms during the splicing of a messenger RNA primary transcript to excise an intron; the series of U12-type spliceosomal complexes is involved in the splicing of the majority of introns that contain atypical AT-AC terminal dinucleotides, as well as other non-canonical introns. The entire splice site signal, not just the terminal dinucleotides, is involved in determining which spliceosome utilizes the site.
Identifier: GO:0005689
Synonyms: minor (U12-type) spliceosomal complex; minor spliceosomal complex
Parent terms: is a spliceosomal complex
Child terms with annotated genes: U12-type precatalytic spliceosome (29); U12-type catalytic step 2 spliceosome (29)
